microRNA set: deubiquitinase activator activity (GO:0035800)
Species: Mus musculus
Database: miEAA, GO Annotations indirect mature

microRNAs (11):
- mmu-miR-136-5p
- mmu-miR-15a-5p
- mmu-miR-15b-5p
- mmu-miR-16-5p
- mmu-miR-1907
- mmu-miR-195a-5p
- mmu-miR-3059-5p
- mmu-miR-322-5p
- mmu-miR-497a-5p
- mmu-miR-503-5p
- mmu-miR-712-5p
